Organism: Bos taurus
Source: Gene Ontology annotations
Aspect: biological process
Evidence codes: IEA electronic annotation

Genes annotated directly: involved in, IEA (8):
- MTOR (mechanistic target of rapamycin kinase)
- ARF6 (ADP ribosylation factor 6)
- FGF7 (fibroblast growth factor 7)
- MAPRE2 (microtubule associated protein RP/EB family member 2)
- EPB41L4B (erythrocyte membrane protein band 4.1 like 4B)
- HBEGF (heparin binding EGF like growth factor)
- FGF10 (fibroblast growth factor 10)
- MMP9 (matrix metallopeptidase 9)

GO term: positive regulation of keratinocyte migration
Any process that activates or increases the frequency, rate or extent of keratinocyte migration.
Identifier: GO:0051549
Synonyms: up regulation of keratinocyte migration; up-regulation of keratinocyte migration; upregulation of keratinocyte migration
Parent terms: is a positive regulation of epithelial cell migration; is a regulation of keratinocyte migration
Regulates: positively regulates keratinocyte migration
